TORC2 complex disassembly
Homo sapiens, Gene Ontology annotations

The disaggregation of a TORC2 complex into its constituent components.

Identifier: GO:1905670
Synonyms: rapamycin and nutrient-insensitive TOR complex disassembly; TOR complex 2 disassembly; TORC 2 complex disassembly; TORC2 disassembly
Parent terms: is a protein-containing complex disassembly
Aspect: biological process
Evidence codes: IDA direct assay; IEA electronic annotation

Genes annotated directly (1):
- TRAF2 (TNF receptor associated factor 2): involved in, IDA PMID:28489822; IEA
